Organism: Homo sapiens
Source: Enrichr library PheWeb 2019
Set type: genes mapped to variants associated with a trait
Resource: http://pheweb.sph.umich.edu/

Genes (36):
AC079354.1, AC079354.2, ADARB2, ARHGAP28, ARL4A, CENPBD1P, CHURC1-FNTB, CLEC6A, CPNE7, DBNDD1, DEF8, DGKB, EEPD1, ENSG00000198211, FANCA, FNTB, GP1BA, GRIK2, HS3ST1, IRF4, KCND3, MC1R, MYT1, NOP58, NOVA1,
OLFM1, PCDH11X, SPATA33, SPG7, SUMO1, THEMIS, UBE3A, XPNPEP1, ZNF263, ZNF343, ZNF75A

Set: Squamous cell carcinoma
